Organism: Rattus norvegicus
Source: Reactome, Enrichment Map gene sets
Note: members projected from human orthologs

Genes (2):
- Npm1 (nucleophosmin 1)
- Tfap2a (transcription factor AP-2 alpha)

Pathway: TFAP2A acts as a transcriptional repressor during retinoic acid induced cell differentiation
Identifier: R-RNO-8869496.1
